# tiopronin

Organism: Homo sapiens
Source: DSigDB
Evidence: PubChem bioassay activity

Targets (3):
- RGS12 (regulator of G protein signaling 12)
- GNAI1 (G protein subunit alpha i1)
- ALDH1A1 (aldehyde dehydrogenase 1 family member A1): Potency 17.7828 uM
